Organism: Homo sapiens
Source: DGIdb

Targets (4):
- TACR2 (tachykinin receptor 2): TTD
- CYP26B1 (cytochrome P450 family 26 subfamily B member 1): TdgClinicalTrial
- CYP26C1 (cytochrome P450 family 26 subfamily C member 1): TdgClinicalTrial
- CYP26A1 (cytochrome P450 family 26 subfamily A member 1): inhibitor; ChEMBL, GuideToPharmacology, TTD, TdgClinicalTrial

Compound: TALAROZOLE
